# hsa-miR-3202

Organism: Homo sapiens
Source: Harmonizome dataset TargetScan Predicted Nonconserved microRNA Targets
Set type: microRNA
Association: target gene-microRNA associations predicted using nonconserved miRNA seed sequences
Measurement: association by computational motif search

Genes (852):
VDAC1, MID1, PCDH11X, MLKL, CRLF3, ANGPT1, SLC30A8, FMO5, DUOX1, GP1BB, NECAB3, PCDH11Y, ACY1, CFAP221, ALG3, SLC25A11, PPIAL4C, ZNF324B, DHDDS, C9orf152, TTR, OXER1, LANCL1, COX11, GLRA2,
ZNF324, FAM124A, PPIAL4F, CD300LD-AS1, PPIAL4G, PPIAL4D, ZNF337, VPS35, CNDP1, STOX1, LST1, RABL6, ZNF630, PPIAL4E, APBB1IP, MIF4GD, MECR, PLAAT5, ARPP19, USP22, TRIM25, USP21, OPRM1, POU3F4, SAGE1,
CKAP4, WFDC10B, PPIAL4A, H2AX, ARK2N, LAMP3, TM4SF18, BRICD5, MSMO1, TUBG2, SAMD5, STX3, CCKBR, DLL4, GRIPAP1, CBX4, USP48, SLC35E2A, TM6SF2, EXOC4, PODNL1, ALOXE3, DENND6A, CPSF2, NAA25,
NTRK3, HEMK2, ARID5B, COPG1, BPIFB4, HTR3A, SCARA5, TMBIM1, POM121, CASP14, STAT2, CSMD1, CNNM1, COL16A1, CARF, C1QTNF6, PBOV1, RNMT, CCL22, GLYCTK, REEP1, SUMO4, KLHDC1, POTEH, POTEG,
RASL12, C1orf162, PTGDR, OSBPL3, NEK11, NOS3, TRPM6, BCAP31, SECISBP2L, UBE2H, SNX18, NLRC3, TIMM10B, FCRLA, CHCHD4, TACR2, SLC35E2B, TBC1D30, ZNF541, LYRM1, MDFIC, CIMIP1, PLXNA2, EI24, MIEF2,
CARINH, AKR1A1, OAS2, SLC27A4, EPDR1, UBAP2L, C8orf44-SGK3, LOXL1, HMCN1, MGST3, TBC1D10B, IDS, CNOT7, PTPN1, KCNH1, PREPL, RBX1, NUB1, SNAI2, REST, PRRT1, CSTF1, TMCO6, TCF21, CNPY4,
PLEKHB1, TPM2, SLC20A2, ZNF526, PAEP, AKAP6, NBN, DNAAF10, LAMA5, CRMP1, AMT, TMPRSS3, CFL2, SGK3, IFT140, CD300C, ADAMTSL1, TXN2, FGF23, SPATA12, NRIP2, SHB, GMEB1, COQ8A, KLK6,
ST7, ELMO1, SGSM3, SRD5A2, RIC8A, POM121C, ZNF436, S100A5, RUNDC3A, CCL13, ANKRD11, UBA52, VCF2, CCDC134, C1orf116, PPAN, GIPC3, INHBC, DAPP1, POTEM, PA2G4, ACOX1, AHSA1, SLC38A12, UBXN10,
TMEM245, AIF1, JMJD4, ADRA2A, HSPB6, MBLAC1, STRN4, DUSP16, ZBTB7B, SSBP3, LRCH1, OPTC, PAX1, ABHD2, TRRAP, WWOX, PI4K2A, RAB17, MAPK11, GTF2F1, RTL4, AUNIP, SLC37A2, CACNB4, DOCK5,
TMPRSS2, PIK3IP1, SLC23A2, CNTNAP1, CABP4, VPS52, HOXB3, NRSN2, WFDC13, CLDN4, MRC2, SPRED2, AP5Z1, MOB3C, ADAMTSL2, TTLL10, CNTLN, ATP5PB, TMC4, PROSER2, GJD3, S1PR3, AMMECR1, BHMT2, FBXO21,
C11orf86, SLCO3A1, RPH3A, RIGI, HTN1, CPPED1, FOXP4, CAND2, CXCL12, RSPO1, FAM110C, PUS7L, P4HA2, HTN3, HUNK, FRMPD1, POLR2C, ORAI1, SCNN1G, PDGFB, MMP19, TVP23A, ARHGAP35, MS4A15, KIF19,
XYLT1, EDDM3B, ING5, GUCA2B, BAIAP3, RPH3AL, PCDH15, NUP98, LYPD5, THRB, PDPR, TEX261, LSP1, PLPP5, POGZ, PBXIP1, ITGB5, ATCAY, RUSC2, PLCD4, LSM12, TMED4, BEST3, MINDY4, HAND2,
FURIN, GRK6, CSF1, ABCG2, JRK, WDR47, UBA1, SETD1A, STK40, SOCS7, NUCB2, LYZL6, RAB11FIP4, USP11, TCEA1, CD44, ID1, B3GALNT2, AGK, RABIF, RAPGEFL1, GPR108, BLOC1S2, HOOK3, KLF11,
RFC5, CBX6, AFAP1L1, EFHD2, MRPL10, SNAI3, MXRA8, OTX1, IL1RN, FOSL1, SLC35A4, G6PC3, MLH3, SGTA, ATP8B2, SULT2A1, PECAM1, HOXB13, CAV3, CMTM3, FAM78B, KPNA3, MOB3B, CACNA1I, HCN4,
FNIP2, LIN28A, WDR73, RNF40, CARD18, CHRNE, MARCHF8, ANKFY1, SLC25A44, MYH9, EFNA3, STIL, ZBTB5, TCOF1, CIDEB, MLEC, DENND5A, TMCC2, IL6ST, TIMP2, SFXN1, DBF4B, SFXN2, MYLK, SELENOS,
RALBP1, MSI1, N4BP1, AIPL1, SLC36A3, SEMA6C, FFAR2, ALS2, MCHR1, FBXL2, TTLL6, BHLHE22, PPARD, CCDC184, GOLGA1, CD6, NKG7, TRIM32, OSBPL1A, ZNF747, RNF213, KAT7, ACTN4, C1orf21, MAGIX,
FSHR, SIX2, APLP2, PRRC2B, FKBP15, RUVBL1, SLC6A20, PACSIN1, NEUROD4, FSTL4, TLR4, PXN, TSC1, RBMXL1, DGAT2, ARLN, PLAU, PURG, TSN, MGLL, FGF5, PRSS23, SREK1IP1, RBFOX2, RAD50,
PAQR7, PRKCA, ARGFX, UBE3C, ADAMTS10, ZNF365, NRGN, CD38, SLC34A1, GNA12, VIRMA, MBD3L2, ZBTB2, CYP2C9, SCUBE3, HOXD11, TFCP2, PEAK1, POFUT1, KCNJ3, ZIC2, MAN2A1, DDX52, TFAP2E, TFAP2D,
APTX, OLFM3, DYNLT5, LINC03040, DUSP4, MRPL42, GSR, SLC13A5, TMEM212, HUS1, CNNM4, TMEM63C, MXD4, ATP2B4, ATP10B, STMN1, CIMIP2B, MN1, DNM1L, RPS23, BFSP2, THBD, LTAP1, WDR48, ZFY,
VPS13B, HPCAL1, OTOF, MAP2K7, TMEM50A, AFTPH, FAM168A, NDE1, PNPLA4, ZNF577, SLC41A1, COPZ1, MAP3K3, DUOX2, NSF, EFR3B, KIAA1210, FBRS, ANKRD65, FRMD1, OC90, SPRY4, TCHP, MTUS2, ING4,
RABL2A, MBD3L4, ADIRF, KLF16, THAP5, ELFN2, PPP1R9B, IL24, TIMP3, PATL2, PDXK, SLC16A7, PIN1, PPIL2, MBD3L3, MBD3L5, TBC1D2B, PPIL6, BBOF1, LCE1B, FKBP4, FAM174C, FMNL3, ALKBH4, TSPAN31,
RABL2B, SLC47A1, TAF12, SET, RNF39, DNAJC7, FGFBP3, PLP1, ROMO1, ABHD14B, GLO1, SIRPA, GPSM3, STRN, MAP2K2, GABARAP, MIER2, FOXJ2, TERF2, LSM14A, NCAN, PTK2, CLDND1, JAK3, RTL6,
KAT6B, MYO9A, C12orf75, NDUFB4, OCA2, LMNA, DOCK3, CIAPIN1, CD4, H2AJ, DPH3, MRPL30, KRTAP4-12, TNR, COMMD4, ADIG, PLS1, SLC4A5, ZNF572, E2F3, RAB3D, PROM1, RSPO4, NEMP2, RBBP5,
E2F6, SPSB3, RTKN, SOX4, HDHD3, MAPDA, ZBTB22, MDGA2, TMEM25, RACGAP1, YARS2, DNMT3A, PIM1, CEACAM4, SRD5A1, VEPH1, B3GNT7, PEDS1-UBE2V1, TYW1B, PLSCR3, EXOC5, LMO3, OR2H1, KIF21B, CHI3L1,
TFCP2L1, STAMBP, LRRN4, RMP64, CYB561D1, UBE2V1, LCE2D, SPPL3, LYPD6B, PTDSS1, RNF4, FXYD6, SMAD3, ZNF660, NUTM2G, CD84, PPIC, MXI1, SOCS2, GAP43, GRIN2D, IL2RG, CMTR1, GTF2E1, SLC43A1,
ERBB3, DNAJA4, UBL7, C6orf89, SHMT2, SLC7A5, NUTM2D, PIK3R6, PRRT2, TMEM132E-DT, FRMPD2, RRP7A, ZFP3, PSTPIP2, ZSWIM4, CD3E, GALM, TNFRSF10D, CHTF8, ST8SIA1, SYN2, PATE1, GTPBP3, UMPS, WASF1,
HLA-DOA, ANKRD53, COMMD6, TSEN2, DPYD, CEACAM3, TAOK3, LRCH4, SMU1, GNAS, GCNT1, NFASC, MRTFA, TGIF1, ALDOC, XDH, RBMX, HRH1, SERPINF2, TPBGL, ISLR, PFDN1, TRIM41, SLC9C2, DNAJC8,
CDC42BPA, ZNF250, KCNA3, CABP5, SPATA31D4, ZNF548, LIMS2, ABL1, MCFD2, CAMKK2, AKR1E2, ATP6V1G2, ARG2, SERPINB7, PNO1, TBX10, STIM1, FNDC10, POLD3, PBRM1, SCNN1A, HAMP, TIPE1, CLEC6A, STRA6,
METAP2, TP63, AGAP2, GPC5, HOXC13, CAVIN3, CDK6, PATE3, AFF1, TK1, C10orf95, SLC16A2, FAM156A, FAM156B, CHGA, CAMK2N1, EPHB2, EIF4A3, EIPR1, LARP1, KLF17, CDH1, ZIC3, MXD3, THAP11,
OSBP, EHD4, TLCD2, ZBTB39, SENP8, CPEB1, DRD2, TMEM82, DNMT3B, DARS2, CFAP100, CD209, RNF144A, STIMATE, PIM2, SH3BGRL, COQ8B, TENT5B, GNL3L, RTL8A, DST, CYLD, SOX11, SSBP4, PGPEP1,
MRPL52, EIF4EBP1, TPI1, ZNF461, CPS1, CACNA1H, RHBDD1, ARHGAP32, LRRC28, EIF5AL1, CHMP5, PPIA, EIF5B, RCOR1, MAP7D3, ZNF317, ZNF2, POU3F1, NOC2L, NKD1, HSD17B10, BAG6, NAV3, FIGNL2, GPR15LG,
TP53AIP1, NSUN7, CERS5, AQP10, S100Z, ZFP91, NAAA, UGT3A1, MANF, JUP, UBQLN2, ZNF574, UBQLN4, ITGAX, SLC25A45, NPAP1, RNF24, OPCML, CLEC1A, LRRC55, ARRB2, FAM174B, DESI2, ITGA7, MIR1915HG,
STAC2, ADCK1, PROP1, EPPIN, VASH1, GALNT16, SMPD3, IFRD2, IQCJ, KLHDC3, SMAGP, TNFRSF10B, ZC3H4, GPC4, MLLT10, TSSK6, KCNE3, EPOP, SYNPO, PPME1, RAB5B, ZC3H13, ID3, NKX2-5, USB1,
PTK2B, TNPO3, TENM4, KCNS1, SCD, WFDC5, CDR2, IARS1, DSC2, HTR1D, CHST14, LRRC1, GAS7, HEPN1, GNPDA1, ASB6, SHROOM3, TOP1, ASB13, OSBP2, TAGLN2, NSUN5, GORASP1, FBLN7, ZNF561-AS1,
DNASE2, ATG4A

Link: http://www.targetscan.org/cgi-bin/targetscan/vert_70/targetscan.cgi?mirg=hsa-miR-3202
